Phenotype: Impaired executive functioning
Species: Homo sapiens
Database: Human Phenotype Ontology gene annotations
Description: A disturbance of executive functioning, which is broadly defined as the set of abilities that allow for the planning, executing, monitoring, and self-correcting of goal-directed behavior while inhibiting task-irrelevant behavior. At least some degree of executive skill is needed to complete most cognitive tasks, and deficits in executive abilities are central to many clinical conditions, including fronto-temporal dementia.
Identifier: HP:0033051
Parent terms: is a Atypical behavior

Genes with this phenotype in their diseases (16):
- APTX (aprataxin): ataxia, early-onset, with oculomotor apraxia and hypoalbuminemia (OMIM:208920, 8/11)
- CSF1R (colony stimulating factor 1 receptor): leukoencephalopathy, diffuse hereditary, with spheroids 1 (OMIM:221820, 3/3)
- CTSA (cathepsin A): brain small vessel disease 6 with leukoencephalopathy (OMIM:621394, 1/1)
- CYLD (CYLD lysine 63 deubiquitinase): frontotemporal dementia and/or amyotrophic lateral sclerosis 8 (OMIM:619132, 1/2)
- FAR1 (fatty acyl-CoA reductase 1): spastic paraparesis-cataracts-speech delay syndrome (OMIM:619338, 1/12)
- FASTKD5 (FASTK mitochondrial RNA regulator 5): (OMIM:621431, 1/1)
- LAMB1 (laminin subunit beta 1): adult-onset leukoencephalopathy without lacunae (OMIM:621424, 3/3)
- MMACHC (metabolism of cobalamin associated C): Methylmalonic acidemia with homocystinuria, type cblC (ORPHA:79282, occasional)
- MPV17 (mitochondrial inner membrane protein MPV17): mitochondrial DNA depletion syndrome 6 (hepatocerebral type) (OMIM:256810, 1/3)
- NPTX1 (neuronal pentraxin 1): spinocerebellar ataxia 50 (OMIM:620158, 2/16)
- PDGFB (platelet derived growth factor subunit B): basal ganglia calcification, idiopathic, 5 (OMIM:615483, 5/31)
- RAB3A (RAB3A, member RAS oncogene family): Spinocerebellar ataxia 52 (OMIM:621535, 1/1)
- RRP12 (ribosomal RNA processing 12 homolog): Idiopathic Basal Ganglia Calcification 11 (OMIM:621452, 1/1)
- SPG7 (SPG7 matrix AAA peptidase subunit, paraplegin): hereditary spastic paraplegia 7 (OMIM:607259, 3/3)
- SPTLC1 (serine palmitoyltransferase long chain base subunit 1): amyotrophic lateral sclerosis 27, juvenile (OMIM:620285, 2/3)
- VPS13D (vacuolar protein sorting 13 homolog D): autosomal recessive cerebellar ataxia-saccadic intrusion syndrome (OMIM:607317, 1/12)
